bone disease
Xenopus tropicalis, Alliance of Genome Resources disease annotations

A connective tissue disease that affects the structure or development of bone or causes an impairment of normal bone function.

Identifier: DOID:0080001
Synonyms: bone diseases; DISORDER OF BONE; skeletal disease; skeletal disorder
Parent terms: is a musculoskeletal system disease; is a connective tissue disease
Child terms with annotated genes: proximal symphalangism (2); bone benign neoplasm (35); spinal disease (417); neurodevelopmental disorder with hypotonia, language delay, and skeletal defects with or without seizures (1); bone remodeling disease (172); bone development disease (550); ischemic bone disease (29); bone structure disease (79); bone resorption disease (106); Catel Manzke syndrome (1); geroderma osteodysplasticum (1); paracoccidioidomycosis (7); primary hypertrophic osteoarthropathy (2); cystic echinococcosis (3); bone inflammation disease (600); arthropathy (595); Bone Malalignment (2); Metabolic Bone Diseases (107); Joint Dislocations (5); Bone Neoplasms (295); Infectious Bone Diseases (34); Endocrine Bone Diseases (49); Bone Cysts (5); visceral leishmaniasis (17); orbital disease (90)
Further genes annotated only to more specific terms: 1418
Evidence codes: IEA electronic annotation

Associated genes (18):
- fgf2 (fibroblast growth factor 2): implicated via orthology, IEA based on FGF2 (Hsa)
- pdgfd (platelet derived growth factor D): implicated via orthology, IEA based on PDGFD (Hsa)
- pon2 (paraoxonase 2): marker via orthology, IEA based on PON1 (Hsa)
- brip1 (BRCA1 interacting DNA helicase 1): implicated via orthology, IEA based on BRIP1 (Hsa)
- alpi.2 (alkaline phosphatase, intestinal, gene 2): implicated via orthology, IEA based on PHO8 (Sce)
- fgfr1 (fibroblast growth factor receptor 1): implicated via orthology, IEA based on egl-15 (Cel)
- fgfr2 (fibroblast growth factor receptor 2): implicated via orthology, IEA based on egl-15 (Cel)
- mmp13l (matrix metallopeptidase 13 (collagenase 3) like): marker via orthology, IEA based on MMP13 (Hsa)
- aspn (asporin): implicated via orthology, IEA based on ASPN (Hsa)
- enpp1 (ectonucleotide pyrophosphatase/phosphodiesterase 1): marker via orthology, IEA based on ENPP1 (Hsa)
- fgfr4 (fibroblast growth factor receptor 4): implicated via orthology, IEA based on egl-15 (Cel)
- npr3 (natriuretic peptide receptor 3): implicated via orthology, IEA based on Npr3 (Mmu)
- alpi (alkaline phosphatase, intestinal, gene 1): implicated via orthology, IEA based on PHO8 (Sce)
- fgfr3 (fibroblast growth factor receptor 3 (achondroplasia, thanatophoric dwarfism)): implicated via orthology, IEA based on egl-15 (Cel)
- alpl (alkaline phosphatase, liver/bone/kidney): implicated via orthology, IEA based on PHO8 (Sce)
- ccn2 (cellular communication network factor 2): marker via orthology, IEA based on Ccn2 (Rno)
- LOC105946059 (epoxide hydrolase 1): implicated via orthology, IEA based on EPHX1 (Hsa)
- ephx1 (epoxide hydrolase 1, microsomal (xenobiotic)): implicated via orthology, IEA based on EPHX1 (Hsa)
